# absent retinal ganglion cell

Organism: Mus musculus (genes given as human orthologs)
Source: Harmonizome dataset MPO Gene-Phenotype Associations
Set type: phenotype
Association: gene-phenotype associations from phenotyping studies of knockout mice
Measurement: association by various assays depending on phenotype

absence of ganglion neurons located in the innermost nuclear layer of the retina of that receive visual information from photoreceptors via various intermediate cells such as bipolar cells, amacrine cells, and horizontal cells; axons from these cells form the optic nerve and connect mainly to the lateral geniculate nucleus (LGN) and to the suprachiasmatic nucleus in the brain (Mammalian Phenotype Ontology, MP_0008068)

Genes (1):
- ATOH7 (atonal bHLH transcription factor 7)

Link: http://www.informatics.jax.org/searches/Phat.cgi?id=MP:0008068
